Endotoxin Hyporesponsiveness
Rattus norvegicus, Rat Genome Database disease ontology annotations

Identifier: DOID:9006162
Parent terms: is a primary immunodeficiency disease
Evidence codes: ISO sequence orthology

Genes annotated directly (1):
- Mir155 (microRNA 155): ISO PMID:28978688
